PMC9153011-advancesADV2021005360-suppl1.xlsx-SBDS-FDR 0 05 DOWN N 118
Homo sapiens, Enrichr library Rummagene signatures

Study: PMC9153011
Set type: gene sets mined from supplementary tables of open-access papers
Resource: https://rummagene.com/

Labelled down (94):
- TNFRSF13C (TNF receptor superfamily member 13C)
- HSH2D (hematopoietic SH2 domain containing)
- TRANK1 (tetratricopeptide repeat and ankyrin repeat containing 1)
- FCRL5 (Fc receptor like 5)
- TRAPPC9 (trafficking protein particle complex subunit 9)
- PNPLA7 (patatin like domain 7, lysophospholipase)
- CARNS1 (carnosine synthase 1)
- RBM6 (RNA binding motif protein 6)
- SPTAN1 (spectrin alpha, non-erythrocytic 1)
- MT-ND5 (mitochondrially encoded NADH dehydrogenase 5)
- CD180 (CD180 molecule)
- NUAK2 (NUAK family kinase 2)
- APOL1 (apolipoprotein L1)
- SEC14L1 (SEC14 like lipid binding 1)
- RYR1 (ryanodine receptor 1)
- DPEP3 (dipeptidase 3)
- BLK (BLK proto-oncogene, Src family tyrosine kinase)
- HNRNPUL2 (heterogeneous nuclear ribonucleoprotein U like 2)
- CXCR3 (C-X-C motif chemokine receptor 3)
- C5AR2 (complement C5a receptor 2)
- LGALSL (galectin like)
- TMEM63C (transmembrane protein 63C)
- DPEP2 (dipeptidase 2)
- AOC2 (amine oxidase copper containing 2)
- SMPD3 (sphingomyelin phosphodiesterase 3)
- PRPF8 (pre-mRNA processing factor 8)
- ATP1A3 (ATPase Na+/K+ transporting subunit alpha 3)
- SPARC (secreted protein acidic and cysteine rich)
- ALOX12 (arachidonate 12-lipoxygenase, 12S type)
- PRDM1 (PR/SET domain 1)
- OLIG1 (oligodendrocyte transcription factor 1)
- ATG2A (autophagy related 2A)
- DDX24 (DEAD-box helicase 24)
- CCDC9B (coiled-coil domain containing 9B)
- PAX5 (paired box 5)
- SP140 (SP140 nuclear body protein)
- ENTPD2 (ectonucleoside triphosphate diphosphohydrolase 2)
- SIGLEC14 (sialic acid binding Ig like lectin 14)
- GOLGA2 (golgin A2)
- SIGLEC5 (sialic acid binding Ig like lectin 5)
- ASF1B (anti-silencing function 1B histone chaperone)
- RERE (arginine-glutamic acid dipeptide repeats)
- LY6G5B (lymphocyte antigen 6 family member G5B)
- PDPR (pyruvate dehydrogenase phosphatase regulatory subunit)
- RTN1 (reticulon 1)
- APOL2 (apolipoprotein L2)
- IKZF3 (IKAROS family zinc finger 3)
- SMARCC2 (SWI/SNF related BAF chromatin remodeling complex subunit C2)
- CCR3 (C-C motif chemokine receptor 3)
- ITGA2B (integrin subunit alpha 2b)
- PTGDR2 (prostaglandin D2 receptor 2)
- OLIG2 (oligodendrocyte transcription factor 2)
- U2AF1 (U2 small nuclear RNA auxiliary factor 1)
- TP53INP2 (tumor protein p53 inducible nuclear protein 2)
- CLSTN1 (calsyntenin 1)
- ITGB5 (integrin subunit beta 5)
- TIGD3 (tigger transposable element derived 3)
- DSP (desmoplakin)
- IFIT2 (interferon induced protein with tetratricopeptide repeats 2)
- VPS53 (VPS53 subunit of GARP complex)
- VWF (von Willebrand factor)
- PACS1 (phosphofurin acidic cluster sorting protein 1)
- MPIG6B (megakaryocyte and platelet inhibitory receptor G6b)
- ITGB3 (integrin subunit beta 3)
- ESYT1 (extended synaptotagmin 1)
- AOC3 (amine oxidase copper containing 3)
- POU2F1 (POU class 2 homeobox 1)
- IL5RA (interleukin 5 receptor subunit alpha)
- SEC16A (SEC16 homolog A, endoplasmic reticulum export factor)
- SPOCD1 (SPOC domain containing 1)
- CASS4 (Cas scaffold protein family member 4)
- PRSS33 (serine protease 33)
- LPIN2 (lipin 2)
- LAG3 (lymphocyte activating 3)
- SP140L (SP140 like nuclear body protein)
- IL2RB (interleukin 2 receptor subunit beta)
- FOXP3 (forkhead box P3)
- PLEKHG3 (pleckstrin homology and RhoGEF domain containing G3)
- SPEN (spen family transcriptional repressor)
- PILRB (paired immunoglobin like type 2 receptor beta)
- ALOX15 (arachidonate 15-lipoxygenase)
- MAP1LC3A (microtubule associated protein 1 light chain 3 alpha)
- PBXIP1 (PBX homeobox interacting protein 1)
- CXCR2 (C-X-C motif chemokine receptor 2)
- ZNFX1 (zinc finger NFX1-type containing 1)
- NIBAN3 (niban apoptosis regulator 3)
- ALDH1A1 (aldehyde dehydrogenase 1 family member A1)
- SLC29A1 (solute carrier family 29 member 1 (Augustine blood group))
- THBS1 (thrombospondin 1)
- FCRL3 (Fc receptor like 3)
- KIF19 (kinesin family member 19)
- CHI3L1 (chitinase 3 like 1)
- RCN3 (reticulocalbin 3)
- PRRC2C (proline rich coiled-coil 2C)
